# CPLX1

Organism: Homo sapiens
Source: Harmonizome dataset Pathway Commons Protein-Protein Interactions
Set type: interacting protein
Association: protein-protein associations from low-throughput or high-throughput protein-protein interaction data
Measurement: association by data aggregation

complexin 1. Proteins encoded by the complexin/synaphin gene family are cytosolic proteins that function in synaptic vesicle exocytosis. These proteins bind syntaxin, part of the SNAP receptor. The protein product of this gene binds to the SNAP receptor complex and disrupts it, allowing transmitter release. [provided by RefSeq, Jul 2008] (NCBI Entrez Gene Database, 10815)

Genes (724):
GRTP1, PRKAR2A, EXOC4, FLNA, EXOC7, STX18, PSMA4, VPS16, SMC1A, ARCN1, TUBB2A, ECH1, VAPB, BAIAP2, SEPTIN8, RB1, RYR3, PSMA2, SNAP25, TUBA4B, VPS51, OSBP, PLEK2, RBX1, GOLIM4,
PRKAB1, HRNR, ARHGEF1, SMAD4, HIRIP3, YIF1A, STK38, STOML2, RYR2, QDPR, SH3BP1, SPC25, SH3GL2, HGS, GAPDH, RPS6KA5, PTPN6, NF1, RAB2A, ERBB3, MRPL16, ROCK1, HSP90AA1, MAD2L1, TRIM28,
ARHGAP17, GOLT1B, AGK, CATSPER1, UBE2V2, PLEKHA1, DTD1, PLIN3, SLC18A2, DNAJA1, RHOT1, CKM, TTI1, MCOLN2, ATP2B2, DYNC1LI1, STX12, FKBP1B, PSMA7, REPS1, YWHAB, STEAP3, SEPTIN9, MON2, SEC31A,
RINT1, ATP6V1D, PCP4, CSNK2A2, STX17, USP9X, MOB1B, SEC22B, P2RX1, JAK1, MAPK1, DYNC1I2, TM9SF1, LAMTOR3, BPNT1, GBF1, VPS25, ERBIN, CSNK1D, RAB5B, PTP4A1, CISD2, DOP1B, ECSIT, RAB7A,
CLPB, HTR3C, TXLNA, TRPM1, TRAPPC3, TBC1D10B, SMC3, PCYOX1, BNIP1, DTNBP1, PGAM1, ILK, PRDX1, SHD, TRPV2, NAAA, AP2A2, VPS18, LSG1, SEL1L, ACAP2, HTT, PMF1, ATG3, CATSPER2,
SMAD2, SNX12, FSCN1, FIG4, AP3D1, DNM1, AP1S1, SNX1, CAB39, PDS5A, HNRNPF, CKMT1A, ATP6V1E1, SRI, RHOG, TSG101, SEPTIN10, RPS6KA4, GSTM1, HSPA8, RRBP1, HBS1L, RMND1, ANGPT2, BLOC1S4,
EXOC2, NEDD1, TNFAIP8, CDK1, CRISPLD2, HIP1, SEPTIN2, SGK3, ARF6, TPCN2, TRPC4, TRPC1, NUBP2, IRF9, FH, URGCP, GAD1, KLC4, SEC61G, PPP1CA, RRAS, RAB3C, EPHB2, VAPA, PDS5B,
MAP2K2, PCP4L1, SNX15, CACNB4, SEC24C, WDFY3, SLC5A3, MCM2, ATP6V1H, CACNA2D3, MCOLN1, PPIA, COPB2, ITPR1, SNX8, LIN7C, MVB12A, GGA2, BIN1, RAB21, RAP1GDS1, STXBP2, EXPH5, IQGAP3, RALA,
ITPR3, TRPC5, SMC4, ABI1, CMTM5, CACNA1C, BCAP31, RAP1A, NUP188, NRAS, GOLPH3L, DYNLL1, CATSPERB, PGAM5, SYK, ADRM1, PSMA1, RIN1, GEMIN4, ARL5A, VPS28, NEU1, CALR, STX7, SMN2,
FERMT1, RIC8A, PTK2B, SKP1, CNTNAP2, LDHAL6A, SYNJ2BP, FGD4, ARFRP1, BLOC1S1, ATP2B3, GADD45GIP1, CDC42BPG, PSMD2, TWF2, SLC17A7, SEC61A1, PSEN1, RAB20, IST1, CLN5, STIM1, KLC2, SH3BGRL2, UBE2V1,
RAB1B, TRDN, TBC1D1, CKB, STAT6, ACTB, RAB3GAP2, SNX9, PFDN2, SNX17, ARL6IP1, TAOK1, VAMP3, DNM1L, ANAPC7, PLA2G4A, XPOT, STXBP1, DGKQ, STX5, NEK9, EXOC8, EPB41L5, GPC4, PITPNA,
SQOR, UBE2B, DIAPH1, RNF114, RAB43, CACNB3, EXOC6, KLC1, SLC25A3, ARFGEF2, CACNA1B, ALB, VPS33B, MYO6, TRPM3, GSK3B, NAGLU, NUDT3, LAMP2, AP3B1, ERGIC2, PGD, HTR3A, CACNB2, STAT3,
TRPM7, CLIC2, SLC18A3, LPCAT2, HADHB, EXOC3, SNTB2, DSG1, ARHGEF26, DYNLRB1, RHOF, SACM1L, PFDN5, CATSPERD, NSF, VAMP2, TTC19, SH3GLB1, ARHGEF10L, RAB35, TUBB, AP3M1, SNAP29, EHD4, MAG,
ARAP3, PRKDC, PSMB5, ARL15, HBA2, DRC4, RPS6KA1, SCYL1, CDC42BPB, RAB5A, ASPH, CDC42SE2, NAPA, CACNA2D2, POMP, TBC1D9B, IGHG1, ATP2B1, VPS33A, MSR1, SCAMP4, IQCB1, SNX7, NAPG, ARL8B,
TELO2, GNAQ, TAGLN2, TRPC4AP, ATP6V1C2, CTSA, GDI2, GOSR2, AP2B1, GAPVD1, EXOC1, TSC1, TUBA1C, DPYSL2, FYCO1, CLASP2, NUDC, XPO7, HSPA6, VPS36, SEC16A, MAPK8, NENF, PPT1, SGPL1,
NF2, MAPK3, RAB9A, ARHGAP18, RRAS2, VASP, PTPN1, VPS29, PACSIN2, NKIRAS2, FLII, AGTRAP, ANXA6, GOLPH3, CALCOCO2, NCSTN, TNK1, SNX13, YKT6, KIF11, DCTN2, UBE2K, SEC61B, WDFY1, STAT5B,
UNC93B1, PLEKHF2, SNX14, USO1, HLA-B, DDAH1, RAP2B, RHEB, USE1, SYT1, STX3, CATSPER3, ANXA9, LTN1, STAM, TRPC6, MAPK13, HTR3D, TACC3, DOCK5, HTR3B, EXOC5, VPS39, SYN2, BOLA2,
S100A9, PIK3R4, TPI1, SNAPIN, SGTA, TUBA4A, GINS3, DOCK1, OSBPL11, HIP1R, PAFAH1B1, ACSF2, UBE3B, PPP2R2A, TGFBRAP1, ABR, RAB3A, PSMB7, ZFPL1, ARFGEF1, CNGB1, HSPA9, CACNG4, PSAP, SFT2D2,
GAD2, RAB18, NAP1L1, TBC1D17, RAB8A, AP2M1, HAUS1, RPS6KA3, STAT1, KNTC1, RCN2, CALU, STXBP3, PRKAA1, DNAJC5, ITPK1, RANGAP1, SNAP23, PSMA3, MYO1C, EIF5A, TRPA1, GEMIN2, PSMB1, SLC32A1,
CATSPERG, CEP290, CASK, ORAI1, ZW10, RALB, PSMD9, PITPNM1, MCOLN3, PGK1, ENO3, TUBA1A, RAB13, RXRB, OSBPL8, SCAMP1, CACNB1, TAP1, LANCL1, CACNA1D, RAB25, CNGA1, MAPRE1, WASHC4, TBC1D4,
GDI1, GBA1, MAP2K3, SCFD2, GALC, SNX5, CLTA, ATR, ITGA11, GTPBP1, ZWILCH, ANKAR, ARHGAP1, CKAP5, LAMP1, HSPB1, ANKFY1, CDK5, YBX1, GOPC, ITPR2, EEF1A1, CALB1, GM2A, CDC42,
TJP2, ATP5F1A, TRAPPC5, VPS37B, VPS52, PPP3R1, DPY30, ARAF, PEBP1, COPZ1, AP2A1, SNX2, CALM1, MAPK14, NEK6, BLOC1S2, PHLDA3, ANXA2, ERC2, RHOA, SCARB2, CUX1, PPP2R1B, HNRNPA2B1, RHOT2,
TUBGCP2, SCAMP3, LYN, AP3S1, MDH1, GLO1, TUBB3, MTOR, EPB41L2, NIBAN2, SNX6, VPS45, OSBPL3, TAOK3, PPM1B, HOOK2, CHP1, DCD, ATP6V0C, CDC23, PSMA6, NCAPG, TUBB8, CACNA1A, STK39,
TRPC3, MAP1B, SVOPL, PHLDA2, PTPN11, TRPM8, MYH9, TRPM2, NEFM, ERGIC1, THBS1, CACNA1E, FAR1, ATP1A1, RABL2A, DYNC1LI2, STX1A, ARL2, XPO4, HAUS3, VPS35, SNRPA, RNH1, PDZD8, CHEK1,
SH3GLB2, SNX27, MAPKAPK2, SNF8, STARD7, RAB14, CLCN7, VRK1, TRPM6, COPB1, TRPV4, GNAI1, GPRC5A, STAT5A, COG4, UCHL1, ALDOA, TUBB6, GOLGA7, HSPA5, CACNG2, ATP6V1B2, KHSRP, SEPTIN11, SIGMAR1,
SEPTIN7, LEMD3, TRPV3, ATP2B4, RAC1, SNX3, OXSR1, FLNC, TRPV6, PCTP, WASHC5, FLG2, FBXO2, PDCD4, HAX1, SDF4, PSMA5, TRPV5, MVP, NDRG3, GNA11, RUFY1, DSP, TBC1D15, COG3,
EMD, KIF5B, TRPC7, SNX4, TRIP6, COG5, MAP2K4, VTA1, CHMP6, PSMB3, RSU1, TUBB4B, PSMB6, RANBP1, DUSP3, RAB1A, LOX, WLS, SH2D3A, TLN1, PSMB2, VAC14, VPS11, SCAMP2, FNBP1L,
HADHA, CIB1, LRBA, ARHGAP8, SLC30A9, SPATA24, SERPINH1, COPE, EHD1, EGFR, TAP2, PTPN9, ELMO3, APPL2, SELENBP1, HOOK1, PIK3R1, STX4, PICK1, TRPV1, VPS26A, PEA15, RYR1, CDIPT, PRKAG1,
FGD3, ATP6V1G2, KHDRBS1, JPT1, TMED1, NEDD8, CDK11A, ERLIN2, TPCN1, ATP6V1A, PTK2, CATSPER4, OXCT1, WASH2P, ARHGEF2, MYOF, TUBA1B, TRIM21, GRB10, MAP1S, GUK1, GOSR1, MOSPD2, TRAPPC4

Link: http://www.ncbi.nlm.nih.gov/gene/10815
